Relations of Homo sapiens FASLG in curated interaction databases, through Pathway Commons

FASLG interacts with APBB1 (HPRD) [PMID 11741599]; ARHGAP4 (IntAct) [PMID 16318909]; ARHGAP9 (IntAct/BioGRID) [PMID 19807924]; ARHGDIA (BioGRID) [PMID 15659383]; ATF2 (BIND) [PMID 15546613]; BAIAP2L1 (IntAct/BioGRID) [PMID 19807924]; BID (IntAct/BioGRID) [PMID 15659383, 25241761]; BTK (IntAct/BioGRID) [PMID 19807924]; CACNB3 (IntAct/BioGRID) [PMID 19807924]; CACNB4 (IntAct/BioGRID) [PMID 19807924]; CASP10 (IntAct/BioGRID) [PMID 12198154, 15659383, 16498403]; CASP8 (IntAct/DIP/BioGRID) [PMID 12198154, 12753742, 12887920, 15659383, 16498403, 21803845 and 1 more]; CFLAR (BioGRID) [PMID 21803845]; CLPX (BioGRID) [PMID 26186194]; CRK (IntAct/BioGRID) [PMID 19807924]; CYSRT1 (IntAct/BioGRID) [PMID 32296183]; DAXX (HPRD) [PMID 9215629]; DLG2 (IntAct/BioGRID) [PMID 19807924]; DMD (HPRD) [PMID 11741599]; DNMBP (IntAct/BioGRID) [PMID 19807924]; DOCK4 (IntAct/BioGRID) [PMID 19807924]; E2F1 (BIND) [PMID 11799066, 11799067, 15706352, 15731768]; E2F2 (BIND) [PMID 15706352]; E2F3 (BIND) [PMID 15706352]; E2F4 (BIND) [PMID 11799066, 11799067, 15525513, 15706352, 15782160, 15861133].
FASLG interacts with ECM1 (IntAct/BioGRID) [PMID 32296183]; EGR2 (BIND) [PMID 11909874]; EGR3 (BIND) [PMID 11909874]; EIF2AK1 (IntAct/BioGRID) [PMID 26186194, 28514442, 33961781]; EPS8L3 (IntAct/BioGRID) [PMID 19807924]; EZR (BioGRID/HPRD) [PMID 11013215, 15659383]; FADD (IntAct/DIP/BioGRID/HPRD) [PMID 12753742, 12887920, 15659383, 16498403, 21803845, 24025841 and 1 more]; FAS (IntAct/DIP/BioGRID/HPRD) [PMID 9126929, 9228058, 12753742, 12887920, 15659383, 21803845 and 2 more]; FGR (BioGRID) [PMID 17164290]; FN1 (IntAct/BioGRID/HPRD) [PMID 11276204, 25241761]; FNBP1 (BIND/IntAct/BioGRID) [PMID 12023017, 16318909]; FOXM1 (BIND) [PMID 15654331]; FYB1 (IntAct/BioGRID) [PMID 19807924]; FYN (IntAct/BioGRID/HPRD) [PMID 7589480, 11741599, 17164290, 19807924, 25241761]; GRAP (BioGRID/HPRD) [PMID 11741599]; GRAP2 (BioGRID/HPRD) [PMID 11741599]; GRB2 (BIND/BioGRID/HPRD) [PMID 11741599, 12023017]; HCK (IntAct/BioGRID) [PMID 19807924]; IHO1 (IntAct/BioGRID) [PMID 32296183]; ITK (IntAct/BioGRID) [PMID 19807924]; ITSN2 (IntAct/BioGRID) [PMID 19807924, 22558309]; JARID2 (BIND) [PMID 15542826]; JUN (BIND) [PMID 15546613]; KALRN (IntAct/BioGRID) [PMID 19807924]; KDM5A (BIND) [PMID 15949438].
FASLG interacts with KMT2A (HPRD) [PMID 12023017]; KRT33B (IntAct/BioGRID) [PMID 32296183]; KRT40 (IntAct/BioGRID) [PMID 25416956]; KRTAP11-1 (IntAct/BioGRID) [PMID 32296183]; KRTAP12-3 (IntAct/BioGRID) [PMID 32296183]; LCK (BioGRID/HPRD) [PMID 11741599]; LRRN2 (HPRD) [PMID 12023017]; LYN (IntAct/BioGRID) [PMID 17164290, 19807924]; MACC1 (IntAct/BioGRID) [PMID 19807924]; MAPK8 (IntAct/BioGRID) [PMID 15659383, 25241761]; MBD1 (BIND) [PMID 14633992]; MECP2 (BIND) [PMID 14633992]; MED6 (BIND) [PMID 15808511]; MIA (IntAct/BioGRID) [PMID 19807924]; MMP7 (IntAct/BioGRID/HPRD) [PMID 12464266, 25241761]; MOSPD2 (IntAct/BioGRID) [PMID 26186194, 28514442, 33961781]; MPP4 (IntAct/BioGRID) [PMID 19807924]; MSN (BioGRID) [PMID 15659383]; MYO15A (IntAct/BioGRID) [PMID 19807924]; NCF1 (IntAct/BioGRID/HPRD) [PMID 11741599, 19807924]; NCK1 (IntAct/DIP/BioGRID/HPRD) [PMID 11741599, 16595635, 19807924, 26871637]; NCK2 (IntAct/BioGRID) [PMID 19807924, 32296183]; NCKIPSD (IntAct/BioGRID) [PMID 19807924]; NOTCH2NLA (IntAct/BioGRID) [PMID 25416956]; OSTF1 (IntAct/BioGRID) [PMID 19807924].
FASLG interacts with P3H3 (IntAct/BioGRID) [PMID 26186194, 28514442, 33961781]; P3H4 (BioGRID) [PMID 26186194]; PACSIN1 (IntAct) [PMID 16318909]; PACSIN2 (BIND/IntAct/BioGRID/HPRD) [PMID 12023017, 16318909]; PACSIN3 (IntAct) [PMID 16318909]; PARP1 (BIND) [PMID 15808511]; PDCD6 (HPRD) [PMID 11606059]; PIK3CA (BioGRID) [PMID 19807924]; PIK3R1 (IntAct/BioGRID/HPRD) [PMID 11741599, 19807924, 25241761]; PIN1 (HPRD) [PMID 11741599]; POLR2A (BIND) [PMID 15899964]; PRMT2 (IntAct/BioGRID) [PMID 26186194, 28514442, 33961781]; PRPF40A (HPRD) [PMID 11741599]; PSTPIP1 (IntAct/HPRD) [PMID 16204241, 16318909, 19807924]; PTPN12 (HPRD) [PMID 16204241]; PTPN13 (BioGRID/HPRD) [PMID 9261095]; RB1 (BIND) [PMID 15949438]; RBL2 (BIND) [PMID 15525513, 15861133]; RGS20 (IntAct/BioGRID) [PMID 25416956, 32296183]; RHOA (BioGRID) [PMID 15659383]; RHOBTB1 (BIND) [PMID 15949438]; RIMBP3C (IntAct/BioGRID) [PMID 19807924]; SAMSN1 (IntAct/BioGRID) [PMID 19807924]; SEC23A (IntAct/BioGRID) [PMID 32296183]; SH3GL3 (IntAct/BioGRID) [PMID 19807924].
FASLG interacts with SH3PXD2A (IntAct/BioGRID) [PMID 19807924]; SH3PXD2B (IntAct/BioGRID) [PMID 19807924]; SH3RF2 (IntAct/BioGRID) [PMID 19807924]; SKAP2 (IntAct/BioGRID) [PMID 19807924]; SMARCA4 (BIND) [PMID 15780937]; SNX18 (IntAct/BioGRID) [PMID 19807924]; SNX33 (IntAct/BioGRID) [PMID 19807924, 26186194, 28514442, 33961781]; SNX9 (IntAct/BioGRID) [PMID 19807924, 26186194]; SORBS3 (IntAct/BioGRID) [PMID 19807924]; SPTA1 (IntAct/BioGRID) [PMID 19807924]; SRC (IntAct/BioGRID/HPRD) [PMID 11741599, 19807924]; SRGAP1 (IntAct/BioGRID) [PMID 19807924]; SRGAP2 (IntAct/BioGRID) [PMID 16318909, 19807924]; SRGAP3 (IntAct/BioGRID) [PMID 19807924]; STK17A (BioGRID) [PMID 19807924]; SUMO1 (HPRD) [PMID 8906799]; TAF1 (BIND) [PMID 15899964, 15988478]; TEC (IntAct/BioGRID) [PMID 19807924]; THRA (BIND) [PMID 15808511]; TIPRL (BioGRID) [PMID 33961781]; TJP3 (IntAct/BioGRID) [PMID 19807924]; TMC6 (BioGRID) [PMID 33961781]; TNFRSF10B (BioGRID) [PMID 15659383]; TNFRSF1A (BioGRID) [PMID 12753742, 15659383]; TNFRSF6B (IntAct/DIP/BioGRID/HPRD) [PMID 9872321, 10318773, 11994433, 21300286].
FASLG interacts with TNS2 (IntAct/BioGRID) [PMID 32296183]; TRIP10 (IntAct) [PMID 16318909]; TRIP6 (IntAct/BioGRID) [PMID 25416956]; WASL (DIP) [PMID 16595635]; YES1 (IntAct/BioGRID) [PMID 19807924]; ZBTB33 (BIND) [PMID 15543138].